microRNA set: ANKRD1
Species: Homo sapiens
Database: miEAA, NPInter mature

microRNAs (117):
hsa-miR-532-3p, hsa-miR-1282, hsa-miR-548g-3p, hsa-miR-181a-2-3p, hsa-miR-519e-3p, hsa-miR-582-3p, hsa-miR-181a-3p, hsa-miR-326, hsa-miR-29b-1-5p, hsa-miR-449a, hsa-miR-1248, hsa-miR-2117, hsa-miR-665, hsa-miR-942-5p, hsa-miR-924, hsa-miR-3183, hsa-miR-18a-3p, hsa-miR-622, hsa-miR-1256, hsa-miR-664a-3p, hsa-miR-452-3p, hsa-miR-21-3p, hsa-miR-340-3p, hsa-miR-600, hsa-miR-217-5p,
hsa-miR-3182, hsa-miR-99a-3p, hsa-miR-3163, hsa-miR-507, hsa-miR-191-3p, hsa-miR-16-2-3p, hsa-miR-3134, hsa-miR-369-3p, hsa-miR-655-3p, hsa-miR-181c-3p, hsa-miR-491-3p, hsa-miR-583, hsa-miR-127-3p, hsa-miR-545-3p, hsa-miR-449b-3p, hsa-miR-493-3p, hsa-miR-181d-5p, hsa-miR-544a, hsa-miR-450b-3p, hsa-miR-3074-3p, hsa-miR-708-3p, hsa-miR-144-3p, hsa-miR-539-5p, hsa-miR-218-1-3p, hsa-miR-3121-3p,
hsa-miR-331-3p, hsa-miR-1323, hsa-miR-4282, hsa-miR-146a-3p, hsa-miR-203a-3p, hsa-miR-586, hsa-miR-10a-3p, hsa-miR-3189-3p, hsa-miR-300, hsa-miR-381-3p, hsa-miR-548c-3p, hsa-miR-4328, hsa-miR-373-3p, hsa-miR-548o-3p, hsa-miR-635, hsa-miR-1268a, hsa-miR-33a-3p, hsa-miR-130b-3p, hsa-miR-515-3p, hsa-miR-4290, hsa-miR-20a-3p, hsa-miR-548x-3p, hsa-miR-4297, hsa-miR-1284, hsa-miR-323b-3p,
hsa-miR-376c-3p, hsa-miR-501-3p, hsa-miR-34b-3p, hsa-miR-1914-3p, hsa-miR-760, hsa-miR-222-3p, hsa-miR-557, hsa-miR-3115, hsa-miR-618, hsa-miR-1225-3p, hsa-miR-661, hsa-miR-623, hsa-miR-561-3p, hsa-miR-338-3p, hsa-miR-767-3p, hsa-miR-219a-1-3p, hsa-miR-4317, hsa-miR-616-3p, hsa-miR-195-3p, hsa-miR-103a-2-5p, hsa-miR-101-3p, hsa-miR-33b-3p, hsa-miR-425-3p, hsa-miR-1270, hsa-miR-873-5p,
hsa-miR-10b-3p, hsa-miR-637, hsa-miR-3144-3p, hsa-miR-34c-3p, hsa-miR-1178-3p, hsa-miR-410-3p, hsa-miR-485-3p, hsa-miR-4291, hsa-miR-1272, hsa-miR-28-3p, hsa-miR-34a-3p, hsa-miR-29a-3p, hsa-miR-335-3p, hsa-miR-139-3p, hsa-miR-3143, hsa-miR-4325, hsa-miR-141-3p
